GO term: adenylate cyclase inhibitor activity
Species: Dictyostelium discoideum
Database: Gene Ontology annotations
Description: Binds to and decreases the activity of adenylate cyclase.
Identifier: GO:0010855
Parent terms: is a cyclase inhibitor activity; is a adenylate cyclase regulator activity
Aspect: molecular function
Evidence codes: IDA direct assay

Genes annotated directly (2):
- pikB (phosphatidylinositol-4,5-diphosphate 3-kinase): enables, IDA PMID:16267269
- pikA (phosphatidylinositol-4,5-diphosphate 3-kinase): enables, IDA PMID:16267269
